Organism: Homo sapiens
Source: GenCC gene-disease validity submissions

Genes (2):
- OCA2 (OCA2 melanosomal transmembrane protein): limited (autosomal dominant, PanelApp Australia) PMID:24518832
- PMEL (premelanosome protein): limited (autosomal recessive, PanelApp Australia) PMID:36166100 PMID:36207673

Disease: oculocutaneous albinism
Identifier: MONDO:0018910
